Set: Anteromedial visual area, layer 4
Species: Mus musculus (genes given as human orthologs)
Database: Harmonizome dataset Allen Brain Atlas Adult Mouse Brain Tissue Gene Expression Profiles
Set type: tissue
Association: gene-tissue associations by differential expression of gene across tissues
Measurement: gene expression by in situ hybridization

High expression (1016):
TG, JPT2, SNCB, SCEL, C2orf80, PIGH, SLC39A8, MERTK, IL17A, ZDHHC16, FGF5, IRS2, PPAT, RFLNB, TIPARP, GADD45B, GAPDH, SEC11A, LIPG, TRA2A, CYB5R2, FPGT, NLRP2, HMGCR, EGR2,
DHH, CDH19, TRIM54, R3HDM2, DUSP6, DMTN, TGM4, PTGS2, PROCR, SH2B2, DTL, TTLL11, STEEP1, ARFGEF3, FRMD6, SENP1, KCNH3, CGGBP1, DACH2, CDKL5, TRIM47, HACD2, SAFB, ZNF22, VPS13A,
BMPR1B, MSRB1, RGMB, PPP1R12A, NR4A1, BCLAF1, FMR1, TRPA1, ARL13B, CLEC18B, MEF2D, HOXC12, ARFRP1, STK40, ELP6, SMTNL1, DCTN6, MTA1, WDR83, ZSWIM4, TSGA10IP, EXD2, BCL2L14, RDM1, ARHGAP1,
NOP2, HYAL4, HHIPL1, EGR1, PIM3, RHPN2, FAM228A, MYLK3, MED14, MTERF2, SYN1, MTPN, RPSA, ANTXR2, KIF2C, LTK, AOAH, OSER1, ADRB1, CILK1, SPRED1, DNAJB5, SELENOW, UBTD2, TTC13,
OBP2B, SOX18, CMIP, ZNF281, PSMC3IP, TRDMT1, IL18, DNAH10, CLEC4M, ZFAND3, SLX4, PLEKHA4, ATF1, S1PR4, ATP12A, SCHIP1, ARL4D, SNX14, UPK2, NFIX, DMRT2, PAPOLG, BAZ1A, CCDC90B, CCNT1,
ANKRD34A, GATD1, SIL1, EID2, SULT2B1, POLR2G, KCNE3, SKA1, CUX2, SERTAD1, SPATA25, IQCF5, PPP3R1, RHOC, ARV1, EGR3, CAMP, PRR16, INTS15, ARHGAP32, TIMMDC1, HSD17B1, DEPDC1, ZGPAT, AGXT,
TNFRSF18, RGS9BP, CAPZB, RGS4, PPIA, MRAS, MED22, TNRC18, AP4E1, LOC102723903, DUSP14, ASF1A, MRPL53, TRIB1, KLHL31, RAB3D, ETF1, PPM1H, KLRG2, WDR54, ZNF558, GIT1, ZNF771, PDXP, RAB17,
CAMK2A, KCNB1, SYT8, KIFBP, OPN1SW, RAB11FIP4, COQ10B, SFXN3, GLT8D2, ARL6IP5, EGLN1, METTL25B, MLIP, ITPRID1, NECTIN3, ADGRL1, BPIFB2, WDR82, LINGO1, DCLRE1A, RNF169, LDHA, B9D2, TLX3, SLC12A5,
ARNT2, EIF1AD, CACNG3, JSRP1, CFAP251, CDKN1A, FZD9, PTPN5, STXBP5, USP44, FBXL14, NEMP1, NUP160, PCDHB4, ERCC6L2, BRINP1, PGAP6, CKMT2, SEPTIN1, SYPL2, FOSB, HES5, TNKS2, STARD8, MAPK4,
BEST1, TMEM263, PPFIBP2, FGFBP3, CAMK1G, LMTK2, ANKRD12, SMPDL3B, GLMN, LOC100129924, CDIPT, ZC3H18, POFUT3, DSCC1, MRPS34, SPRYD7, BDNF, PRR3, IFT70B, SRARP, DIAPH3, TTC21B, PTPN23, PAK6, CTC1,
MMGT1, EPOP, ZBTB45, ARL16, SUGT1, CCDC12, HPCA, NMD3, NOC4L, TAF2, VGLL4, REG1B, OPA1, HAUS3, POP1, SPAG5, CHRM1, SGSM1, COA8, MRGPRX1, HCFC2, CCDC159, VGLL3, C6orf120, DMXL2,
ETV2, MAP9, GBP4, CNOT3, PER1, CHAC2, NLN, C2CD3, FGA, SPATA2, IGFBP6, TUSC1, SLC23A1, PURB, NUDT17, OTUD6B, NPTX2, DOHH, LGALS4, SERBP1, LGALSL, TRAPPC6A, FBXO41, NET1, UBE2I,
ATF7IP2, OPCML, UQCRQ, PLPP2, SUSD4, BROX, NHERF4, SPPL3, IGFBP1, SPATS2L, RNF214, KLF15, MAN1A2, GMPPA, ABHD6, FHIP1B, EXOC5, MAGI3, RTF1, GDF6, ITK, ZNF334, EXOSC10, NOL4, HYKK,
WNT10A, DACT2, IL10RB, H3C15, C3orf70, IL17RA, KCNK6, NAIF1, VPS37D, BCL7A, LTB, C1QTNF7, STX1B, SMPD1, EDN2, SLC30A1, KRT79, CNPPD1, FAM13C, ROBO3, RSL24D1, PREX1, TRAPPC3, FGF6, COX20,
SACK1A, RBM48, HYCC2, CCDC59, DCLK1, SMYD1, ZNF471, TMEM132D, TPR, DDX6, RPE65, IFNA4, CHRM3, BCOR, TGFBR1, DBN1, FANCD2OS, ZIC4, TNFRSF13B, SHANK2, SUMO2, PIN4, AP4S1, TDP1, AGAP2,
ADNP2, FST, PITPNM2, CLOCK, CNKSR1, FADD, NSMCE2, ZNF597, RAB2A, GMEB2, SLC27A5, GPA33, NMT1, SLC46A1, TET3, H1-6, MIB1, ABHD14A, RAPH1, KRT77, ZNF569, DNAL1, TADA1, KBTBD4, UBL4A,
RB1, ACOT9, CSTF1, APBA2, AMOTL2, PRM3, NUDT5, MCL1, NEUROG1, ZSCAN30, UPF3A, IBSP, PRAG1, PKNOX2, SYT16, SLC26A9, HNRNPAB, TAF4B, AMDHD1, ASAP1, FOS, SPP2, PPP1R37, TRUB2, C11orf65,
DHPS, LIN7B, ZKSCAN3, PDZRN3, BMX, CEP20, ZNF76, TMEM82, RILPL2, UQCC4, SYCP1, LINGO2, CLDN23, DUSP3, RTBDN, CCN1, SLC30A3, UNC119B, KLHL41, PFKP, RANBP3, CLMB, EIF2AK2, ZDHHC8, SLC39A10,
CSRNP3, NIPA2, PIERCE1, NADK, ABL1, OR52B2, FAM78A, GNL3, TICAM2, OSBPL10, MTFR1L, ISM1, FBXL2, ARNT, RHBDL3, GTF2A1L, POLRMT, NEIL3, NME7, NDUFAF3, PTPMT1, NHEJ1, KPNA3, RGS13, LSM6,
OVOS2P, ATPAF2, CLN6, NMI, UNC45A, ZNF426, MITD1, KCTD15, NR4A3, IGFN1, SH3BP2, BHLHE40, RRM2B, LRG1, NAXE, TPGS1, AKAP7, PDP1, ELOVL2, NCKAP1L, NCKAP1, NSD1, JADE3, CD34, ARHGAP30,
SORL1, TSGA10, DTX4, SF3B3, SUB1, OR1B1, BTBD10, ARHGAP6, KRT35, CD40LG, MED13L, SACK1C, POMGNT1, PSMB8, OR10W1, GCAT, TBC1D30, MRPS17, ENGASE, HKDC1, ZSCAN5B, SUSD5, GCK, EMILIN1, SRD5A2,
GIPC2, HSPA2, PDSS1, ZNF416, MYRIP, CDKN2AIP, SAFB2, XAB2, TTYH1, TREML2, GADD45G, STAMBP, ST6GALNAC2, STX5, EIF4EBP1, TAPT1, RFX2, ZNF282, DCTN5, CAPRIN2, KCNQ5, CNTF, DEFB116, SNAP29, CTDSPL2,
PCSK5, ZBTB16, CYB561A3, HEATR3, SOX17, RAD54L2, LRRC41, DCLRE1B, RAB23, PIGN, TTYH3, PPM1L, NALF1, MNMIP1, PTPRN2, TBXA2R, ADAP1, SMIM7, MAPK11, ADAMTS13, JDP2, PHYHIP, SGSM2, RBSN, DYNC2I1,
RNF144A, POLDIP2, OR14J1, FXYD4, USP43, ATF7, BRSK1, TEX264, EIF4E, NRN1, SHANK3, DNASE1L1, TMPRSS11E, CD40, LARP6, FHOD3, RPAP3, DIO2, ARPP21, CTU1, IGFBP4, BST1, DUOX1, TMC2, PGBDF,
EDC4, ZFC3H1, RTN4RL2, NME6, WHR1, MYL2, ZNF175, GLCCI1, MN1, KIAA0825, ACSS1, DDX41, RHOBTB1, TMEM139, GATAD2A, CDK2AP2, PGK2, QRICH1, SMIM24, TCF20, RASSF3, ADGRL3, PPP3CC, GOLGA7B, FZD1,
RAP2A, FOXO3, SH3RF3, TANC2, ANK3, VAPA, NECTIN1, MCM9, CALHM2, TPI1, CASP8, HOGA1, VSIG4, GPR34, PTPN2, SULT1B1, KBTBD12, SYNGAP1, CREBBP, IER3IP1, ANXA11, KCNB2, AKR1C4, KLHDC1, TWIST1,
NR0B1, PTPRN, ZNF394, TNNC1, PPP1R3F, ERO1A, SPRY2, ANGEL1, CDC27, MARCHF9, SMG7, PRKACB, RUNDC1, PIK3CG, ACAP1, CENPB, DTD2, VOPP1, NCOA5, KPNA6, CUEDC1, ST3GAL5, KRT12, CD3G, PAH,
BBLN, TADA3, C6orf47, ABRAXAS1, POFUT4, MAT2B, PLEKHG5, FGF8, TCF4, DCPS, WDR62, HABP2, SLC9A9, RASGEF1B, DNAJC28, MBOAT2, BTBD8, SYT1, TMEM86B, ZNF322, ETV5, LIN54, VIL1, DTWD1, HTATIP2,
CCBE1, SHLD2, STXBP5L, PDGFB, PTPN20, CABIN1, NECAP2, KLHL30, MLPH, FLOT1, RAB6B, CYB5D1, CCT7, NHLRC2, TRIM31, ZYG11A, SDCCAG8, PTGES3L, DCBLD2, UBE2G1, STAG3, KDM7A, TTBK1, ZFP90, RAB6A,
FGF17, MS4A2, STAT4, DUSP18, OR9Q1, VMP1, GSC2, STAP1, SYCN, RRP9, MAP3K12, ZNF212, ESM1, MPL, CBR3, CCT6B, SLC16A13, CACNG2, LYG2, ACP3, TNFRSF19, SAG, GPR33, HNRNPR, U2AF2,
PRICKLE1, GPR87, UPB1, ACTR10, LYRM2, PGS1, PTN, CDK9, GIMAP6, GPR160, AKR1C3, POP7, C2CD4A, ANKRD42, PGBD5, SCUBE2, RLN3, MS4A7, POLR2H, DLG1, EPHA4, APBA3, LRRC2, CNKSR2, IREB2,
ZNF180, UXS1, BSN, ARPC5L, OR52B4, POPDC2, ITPA, RAB11FIP2, C11orf68, SDHAF3, ELAPOR1, ATG9A, TOR1B, IPO11, CAD, TMEM52B, SELENOK, SLURP1, PIK3R6, FZD3, MSC, MMP20, THPO, SHISA4, TRMT44,
DHRS7B, AKT1S1, CLEC4F, ATG4C, SPAG9, ASGR2, RHOU, WASF2, CLPS, GP9, CALB1, USP2, PDS5A, ECT2, KDM3A, GOPC, STXBP6, MAP6, TMED9, CRYBB1, NDRG4, FBXW11, C11orf87, PANK1, BRIX1,
FRS2, ABCE1, SLC17A5, COG3, PLP2, TESPA1, PLEC, ROMO1, HOXA6, EPHX4, ZNF280D, FAM131A, SPRED2, LIN28A, AP3M2, SPIRE1, RNFT2, SF3B1, WDR45B, KCTD16, PACSIN1, TM9SF2, FSCN1, PLXNA2, UNC13A,
SRSF6, CSNK1G1, FBXO11, RAB32, USP31, LIPM, PPP2CA, ACTN1, HSF1, PAK5, POLR2E, SEC61A1, CTSF, GGA1, FGF9, TUFT1, CORO1A, WASHC5, CYP3A7, VIP, SEC13, NUP35, CLPP, INSM2, LARGE1,
CCR5, MAFB, GRK6, LRRK1, TTC9, TMEM119, CHRNA1, SOX15, DOT1L, IL1A, PCDHGC5, NCAPG, MAK16, ID2, CHRM4, RPL19, BRWD3, HOXA5, LMNB1, CELF5, PCDHA6, CERS1, SEMA6B, NWD2, GCA,
CFL1, IFIT2, SLAIN2, GPR174, GUCY1A1, LAMP5, PCSK1, CD7, IER5, BARX1, ANGPTL1, GRIN2B, RNFT1, MAPT, SLC39A4, AKAP11, NDUFS4, OAF, STARD3, ADAM32, MBD3, SLC26A4, ENPEP, GRIA4, CCDC38,
DHX16, HOXB4, PITX1, SHISA5, CFAP410, DNAJC6, CD70, OLFM2, RAB3GAP1, HLTF, LEP, ACSM3, USP30, OR10S1, SEC14L1, IFT20, MAD2L1BP, SCMH1, DSG1, NGEF, CNEP1R1, ATP2B4, FAM20A, LAS1L, ICAM2,
TXLNB, POLR3G, TNRC6B, KBTBD2, RP9, PAPOLB, MAN2A1, CA4, LHFPL4, RLF, LCN9, HILPDA, SLC4A11, LAMC2, CASP16P, TRIM60, ZNF146, MRPL36, BMERB1, FLAD1, ZFP37, PRKCB, GIPC1, PPFIA3, YIPF3,
TMEM86A, CDCA8, PPP2R5E, RBFA, ATG13, IFRD1, CLIC1, SRRM4, MTERF1, RRH, ASIC2, IL23A, TMEM167B, MRPL40, DGKH, KLHL28, LDB2, RBM46, SIAH2, TBC1D10A, ATP2B2, NDC80, TYRP1, CDCP2, BIRC7,
MAB21L4, KCNA6, PRDM15, CCKBR, PAM, PARP16, ACVR1B, CAMTA2, TTC7A, TAL2, SLFN12L, PPME1, VPS26C, MELK, GPAM, IL1RAPL1

Low expression (577):
PATE2, GPR37, ANKRD22, ABCC6, TNK1, TMEM38B, KCNE4, SLC6A13, TWSG1, GPR62, PLK3, ATP1A2, C1orf53, PELI2, RAB29, RFK, CD74, SEMA3D, CLVS2, GJB1, OR4C3, ALS2, CR2, CRYGS, ODAPH,
SLC26A2, RNF151, OLFML1, RASGRP3, SLC16A9, IL36R, SOX13, OR11H6, UGT2B17, TMPO, IDH2, PLAAT5, OR1N2, NLRP9, BLTP2, FBLIM1, SLC26A11, ELMO3, ATG4A, DENND5A, CNDP1, EDEM1, VDAC3, CNN1, MMACHC,
IFRD2, SLFNL1, CFAP418, NUP210L, LSP1, NSF, CHID1, AURKAIP1, CCL28, ZNF648, LEF1, EIF4G2, SYPL1, TMEM186, SPR, AAAS, EIF3A, GMDS, GORASP1, PLEKHN1, BBOX1, LGALS8, DCK, ARL2, CALR3,
RHBDF2, TMEM63A, CDK18, GFRA1, ZNG1A, SLC6A12, CLHC1, BZW1, IRF1, RNF223, PCBP3, FAM124B, D2HGDH, REG4, ARHGEF10, ABHD3, HEATR5B, MDC1, SMPDL3A, GFAP, ASB15, NOC3L, ANKRD65, TRAF3IP2, TCF15,
MMP9, ACAA2, CMC2, ARHGEF16, KRT17, RSBN1L, PFN4, PLEKHH1, POC1B, EFEMP1, VPS50, FAM216B, WDR27, KLHL5, ZBTB20, C19orf81, NMB, GALNT1, ARL8A, SEC24D, TMEM150C, PPP1R13B, RPL17, CATSPER3, BORA,
ZNF474, ACHE, WFDC8, OR4M1, FRMD4B, DOCK9, ZDHHC3, MMUT, PKD2L2, ZUP1, CDRT4, GJC3, NRAP, KCNK7, LYZL1, PUF60, AMPD3, AKR1D1, SEC31B, POU2F1, ENKUR, APEX2, DBI, MEPCE, DYNC1I1,
KLHL7, RGS3, ALKBH8, CEP295NL, MCTP1, LAMB2, MRPS28, C1orf115, CAPZA3, TOP3B, QDPR, EHD2, ZNF687, VPS35L, ADAMTS5, FAHD1, DLK1, MVK, PPCS, XKR8, CTNNA3, ECSIT, BICC1, PIGV, PRELID3B,
LRRC46, ADAMTS12, CDH5, ATP6V0E2, PDIK1L, ENKD1, EPS15, ATIC, RTP2, C6orf136, PRKAR1A, CNKSR3, TNNI1, GOT2, FBXL21P, COL5A2, GLB1L3, BATF2, PCMTD1, RCSD1, NDUFS3, MGARP, CCT2, CAB39L, ALDOC,
SOS2, LBX1, DGKA, PDGFRB, RPL18A, SMOC1, PTH, VTN, NAPRT, BNIPL, PGM1, ACSS3, TMEM225, HGS, PAK2, UMPS, SH3KBP1, PDLIM2, C2CD2, TTLL4, TCAIM, KCTD9, UGT2B28, CKB, FASTK,
FA2H, CHD7, GPR156, ITGA10, USP54, FAM174C, TGFB3, CMTM5, CTXN2, CA14, ITGA2B, GLO1, AUNIP, H1-8, FHDC1, TBCD, SELENOP, NPR2, KLF1, METTL18, NCS1, CHRNB2, CYP2J2, PRDM11, SPEM2,
CRYAB, ITPK1, PARD3, PTGR2, SLC37A1, GNL3L, CLPX, P2RY6, KRT81, KATNA1, SLC33A1, AKT1, TPST2, ZMAT2, C20orf96, VIT, RFXANK, MARS1, TSLP, LRRC63, QKI, ZNF383, ZBTB49, ACMSD, AIMP2,
TAS1R2, ADCY5, CSDE1, SLC8A3, RETSAT, ADCY10, PIGP, DPP6, DNAJC1, CANX, ERCC6L, RIMKLA, HCN3, C9orf85, CDKAL1, TKT, KIF13B, ZNF473, GREM1, SLC16A4, KRTCAP2, SF3A1, DHX35, SPON1, IL13RA2,
EID3, DTYMK, DOK1, TUBE1, KIF12, TSPAN33, SGPP1, PBX3, LSM10, RLIG1, SNX20, ALKBH5, DEGS1, BAZ2A, MBTD1, HOOK3, LDLRAP1, PLPP5, CHEK1, ABCD4, SLC25A18, DTX3, S100PBP, CD48, DDX3Y,
HMGA1, TMEM205, CXCL10, FLNA, RASSF2, WDR75, DBT, GSN, AP1G1, TYW5, CFAP141, RIN3, FOXA2, CNTFR, SLC16A10, ENTPD2, PPP2R5B, NGDN, SAMHD1, GSTO1, GHDC, PCIF1, CD164, MAGEE1, ZC2HC1C,
DAAM2, RAP1GAP, CAPZA1, RPL4, GPC4, LIMK2, ACP6, NLRC5, ADPRH, NALCN, THOC5, SRBD1, LRP11, SPACA4, CA2, HOPX, PRPS2, RPN2, BCCIP, LOC730159, DRD5, FAH, SERPING1, CCDC34, QNG1,
BAMBI, IFT74, ANXA2, CHERP, CD69, FRMD4A, PPIP5K2, AMBN, SMS, EIF2S3, NDUFAF1, PBLD, VSTM4, GPN3, C4orf33, KANK4, SEC16A, UPK1B, SLC25A24, ZKSCAN8, AKAP8, BAZ2B, COLEC12, SHH, NDE1,
RPS12, SOX5, C4orf51, ACVR2B, PPIH, GLMP, NACA, PHRF1, DALRD3, IZUMO1, LPAR1, TBC1D4, U2SURP, RIDA, MARF1, DNAJC17, DNAJA4, ZNF641, CAV1, DDAH2, SLC18A3, CCM2, PCGF1, OGDH, GTF3C1,
TP53BP2, MVP, B3GALT5, PLEKHG2, HSPA4L, DDC, RIIAD1, DQX1, PRKDC, PARVA, ZFYVE21, KDELR2, P4HA2, ADAM30, OR51B6, STX3, CDX2, DISP2, SEPTIN4, CLDN9, FBXO21, SLC30A7, ZNF518B, CNTN2, SERPINB1,
RAF1, RFTN1, P2RY10, CST7, PHACTR2, SARNP, SLC6A11, PNPLA6, CDK5RAP1, MIP, FOXA1, CNN3, FASTKD2, QPRT, ART5, ABCG2, TCF7L2, DUS4L, MTSS1, LRRC34, TEK, TOP1MT, AQP1, DPYSL3, LRRC8A,
GGH, TADA2A, CD5L, USP8, PTCRA, ADAM28, ELOVL5, NPC1, CDH18, F2R, FGD6, LRP2, ARMC6, GPC3, MRPS22, LDHD, ABCC9, NUDT1, IGFBP3, QRFP, ATP5PB, TAS2R38, DNAJC9, PCF11, ADISSP,
MS4A13, ST3GAL1, SLC6A9, BUB1B, FPGS, MYO3B, ME1, ADAM17, TBXAS1, TUBB1, CD81, SNURF, AMDHD2, LRSAM1, CCDC187, EFCAB7, PIK3C2B, ISYNA1, RNF13, LRP5, ZNF618, COL11A1, PIK3R3, EHD4, AGPAT2,
SSPOP, MYO15A, C20orf173, PSMB11, AHCY, BTNL2, DPM2, SRGAP2, BPI, SCPEP1, SAR1B, SLC35A1, PHF2, APOM, NICN1, PTDSS2, GJB2, CLDN11, PEX14, STARD5, TSPAN13, EIF3H, NDUFA7, ZSWIM2, DAAM1,
CLCN6, ST8SIA1, IFIT1, INPP4B, BHMT2, EIF2AK1, CHST2, SPOCK2, TMEM128, RYR3, MIMS1, SMIM14, GPR137, SCAMP3, CD9, RADIL, DHRS7, RAB21, NDUFB10, CAPRIN1, HS6ST2, NUBPL, C11orf97, TMOD3, TXNDC5,
TM7SF3, MATCAP2
